16S rRNA (guanine(966)-N(2))-methyltransferase activity
Arabidopsis thaliana, Gene Ontology annotations

Catalysis of the reaction: S-adenosyl-L-methionine + guanosine(966) in 16S rRNA = N(2)-methylguanosine(966) in 16S rRNA + S-adenosyl-L-homocysteine.

Identifier: GO:0052913
Parent terms: is a rRNA (guanine-N2-)-methyltransferase activity
Aspect: molecular function
Evidence codes: IBA biological aspect of ancestor

Genes annotated directly (1):
- AT3G28460 (methyltransferase): enables, IBA
